sacral vertebral fusion
Mus musculus (genes given as human orthologs), Harmonizome dataset MPO Gene-Phenotype Associations

the union of one or more sacral vertebrae into a single structure in species where this does not normally occur (Mammalian Phenotype Ontology, MP_0004622)

Link: http://www.informatics.jax.org/searches/Phat.cgi?id=MP:0004622
Set type: phenotype
Association: gene-phenotype associations from phenotyping studies of knockout mice
Measurement: association by various assays depending on phenotype

Genes (12):
- AXIN1 (axin 1)
- BMAL1 (basic helix-loop-helix ARNT like 1)
- CHUK (component of inhibitor of nuclear factor kappa B kinase complex)
- GLI3 (GLI family zinc finger 3)
- HOXD10 (homeobox D10)
- HOXD13 (homeobox D13)
- HOXD9 (homeobox D9)
- NACC1 (nucleus accumbens associated 1)
- NRARP (NOTCH regulated ankyrin repeat protein)
- PSEN1 (presenilin 1)
- ROR2 (ROR family WNT receptor 2)
- SULF2 (sulfatase 2)
